# trichocyst

Organism: Homo sapiens
Source: Harmonizome dataset COMPARTMENTS Text-mining Protein Localization Evidence Scores
Set type: cellular component
Association: protein-cellular component associations from automated text-mining of biomedical literature
Measurement: association by text-mining

A crystalline exocytotic organelle composed of small, acidic proteins existing primarily as disulphide-linked dimers. The trichocyst is an organelle that releases long filamentous proteins that capture predators in nets to slow them down when the cell is disturbed. The protein is nontoxic and shaped like a long, striated, fibrous shaft. (Gene Ontology, GO_0055039)

Genes (20):
- TMX1 (thioredoxin related transmembrane protein 1)
- CALM2 (calmodulin 2)
- CALM3 (calmodulin 3)
- CALM1 (calmodulin 1)
- SERPINB6 (serpin family B member 6)
- SERPINA4 (serpin family A member 4)
- CD226 (CD226 molecule)
- MINK1 (misshapen like kinase 1)
- REM1 (RRAD and GEM like GTPase 1)
- SERPINB3 (serpin family B member 3)
- ENTPD2 (ectonucleoside triphosphate diphosphohydrolase 2)
- PHF12 (PHD finger protein 12)
- CSN1S1 (casein alpha s1)
- RCC1 (regulator of chromosome condensation 1)
- DNAH8 (dynein axonemal heavy chain 8)
- CHGA (chromogranin A)
- RAN (RAN, member RAS oncogene family)
- SCG2 (secretogranin II)
- MGAM (maltase-glucoamylase)
- DNAH9 (dynein axonemal heavy chain 9)
